Pseudo-Fractures
Homo sapiens, Harmonizome dataset DisGeNET Gene-Disease Associations

Link: https://www.disgenet.org/browser/0/1/0/C4021028
Set type: disease
Association: gene-disease associations curated from genetic association studies
Measurement: genetic association by data aggregation from genome-wide association and other genetic association studies

Genes (9):
ALPP, ASRGL1, ATRNL1, CCL27, DMP1, ENPP1, NAT10, PDLIM3, SLPI
